Influenza A virus (A/Memphis/4/1980(H3N2)): curated Gene Ontology annotations
Source: UniProt-GOA
Evidence codes: ISS sequence or structural similarity

host cell cytoplasm (cellular component, GO:0030430)
- PA (Protein PA-X): located in, ISS

host cell nucleus (cellular component, GO:0042025)
- PA: located in, ISS
